# Atrophy/Degeneration affecting the brainstem

Organism: Homo sapiens
Source: DisGeNET, all sources
Class: Disease or Syndrome

Score 0.1 to 0.3 (23):
ATXN1 KIF1A DNMT1 OPA1 DNAJC3 SPTAN1 TBCD TBP SLC35A2 TRRAP DEGS1 CACNA1G ZNHIT3 DNM1L COG5 FARS2 TWNK RARS2 MCOLN1 FA2H COG8 TRAPPC6B DNAJC19

Score below 0.1, mostly text-mined (4):
ATXN3, CACNA1A, LY6E, ATXN2

UMLS: C4024900
